# congenital myopathy 19

Organism: Rattus norvegicus
Source: Alliance of Genome Resources disease annotations
Evidence codes: IEA electronic annotation

A congenital myopathy that is characterized by infantile-onset of progressive muscle weakness and atrophy associated with scoliosis, variably impaired walking, and dysmorphic facial features and that has material basis in homozygous mutation in the PAX7 gene on chromosome 1p36.

Associated genes (1):
- Pax7 (paired box 7): implicated via orthology, IEA based on PAX7 (Hsa)

Identifier: DOID:0081351
Synonyms: CMYO19; CMYP19; MYOSCO; Progressive Congenital Myopathy with Scoliosis
Parent terms: is a autosomal recessive disease; is a scoliosis; is a congenital myopathy
